Gene set: MP_SMALL_SUPRAOCCIPITAL_BONE
Species: Mus musculus
Database: MSigDB 2026.2.Mm, Mammalian Phenotype Ontology
Description: reduced size of the bone on the dorsal side of the great foramen of the skull, usually forming a part of the occipital in the adult, but distinct in the young
Exact source: MP:0004444

Members (10):
- Dlx5 (distal-less homeobox 5)
- Tbx1 (T-box 1)
- Psip1 (PC4 and SFRS1 interacting protein 1)
- Alx1 (ALX homeobox 1)
- Bmper (BMP-binding endothelial regulator)
- Npr2 (natriuretic peptide receptor 2)
- Sp8 (trans-acting transcription factor 8)
- Dmrt2 (doublesex and mab-3 related transcription factor 2)
- Spry2 (sprouty RTK signaling antagonist 2)
- Msx2 (msh homeobox 2)
